# AP003900.6

Organism: Homo sapiens
Source: miEAA, NPInter precursor

microRNAs (2):
hsa-mir-411, hsa-mir-206
